Micropechis ikaheca: curated Gene Ontology annotations
Source: UniProt-GOA
Evidence codes: IDA direct assay; ISS sequence or structural similarity; NAS non-traceable author statement

extracellular region (cellular component, GO:0005576)
- P0DJ43 (Zinc metalloproteinase-disintegrin-like mikarin): located in, NAS PMID:12485606

host extracellular region (cellular component, GO:0043655)
- P0DJ43: located in, NAS PMID:12485606

mitochondrial inner membrane (cellular component, GO:0005743)
- MT-CYB (Cytochrome b): located in, ISS

metal ion binding (molecular function, GO:0046872)
- P0DJ43: enables, IDA PMID:12485606

metalloendopeptidase activity (molecular function, GO:0004222)
- P0DJ43: enables, IDA (has input UniProtKB:P00734) PMID:12485606

peptidase activator activity (molecular function, GO:0016504)
- P0DJ43: enables, IDA (has input UniProtKB:P00734) PMID:12485606

venom-mediated blood coagulation (biological process, GO:0044469)
- P0DJ43: involved in, IDA in interaction with taxon 9606 PMID:12485606
